Gene list: intracellular organelle part
Species: Homo sapiens
Database: Harmonizome dataset LOCATE Curated Protein Localization Annotations
Description: A constituent part of an intracellular organelle, an organized structure of distinctive morphology and function, occurring within the cell. Includes constituent parts of the nucleus, mitochondria, plastids, vacuoles, vesicles, ribosomes and the cytoskeleton but excludes the plasma membrane. (Gene Ontology, GO_0044446)
Link: http://locate.imb.uq.edu.au/searchpages/HumanGO:0044446.shtml
Set type: cellular component
Association: protein-cellular component associations from low-throughput or high-throughput protein localization assays
Measurement: association by data aggregation

Genes (968):
AAAS, AARS1, AATF, ABCB10, ABCB6, ABCB7, ABCB8, ABO, ABT1, ACAA2, ACADVL, ACSL1, ACSL3, ACSL4, ACSL5, ACSL6, ACTB, ADAR, ADARB1, ADARB2, AFG2A, AGFG1, AHCTF1, AIF1L, AJUBA,
AKAP1, AKAP11, AKAP17A, AKAP6, AKAP9, AKT1S1, ALDH18A1, ALMS1, ALYREF, ANG, ANK1, ANKRD1, ANLN, ANP32E, ANXA2, AP1G1, APEX1, API5, APOLD1, APTX, ARID4B, ARL2BP, ARL4A, ARL5A, ARL6IP4,
ARPC1A, ARPC1B, ARPC2, ARPC3, ARPC4, ASPM, ATL1, ATM, ATP1A1, ATP2A3, ATP5F1B, ATP5IF1, ATPAF2, ATR, ATRX, ATXN7, AURKA, AURKB, AURKC, B3GALT6, B4GALNT2, B4GALT1, B4GALT2, B4GALT3, B4GALT4,
B4GALT6, B4GALT7, BAD, BANF1, BAZ1B, BAZ2A, BBS4, BCAS2, BCL2, BCL2L1, BGLAP, BIK, BIRC5, BLM, BMS1, BNC1, BNIP2, BOP1, BRCA1, BRIX1, BUB3, BUD23, BYSL, BZW2, C19orf53,
C1orf35, C1QBP, CA9, CAMK2A, CANX, CBFA2T2, CBFA2T3, CBX3, CBX5, CCDC59, CCDC86, CCNA2, CCNB1, CCNE1, CCNL1, CCNL2, CCT2, CCT3, CCT4, CCT5, CD68, CD99L2, CDC14A, CDC14B, CDC16,
CDC20, CDC25B, CDC73, CDCA8, CDH23, CDK1, CDK13, CDK2, CDK3, CDK5RAP2, CDK7, CDK9, CDKN2A, CDKN2AIP, CEBPZ, CENPB, CENPE, CENPF, CENPH, CEP131, CEP152, CEP192, CEP250, CEP350, CEP57,
CEP70, CERKL, CETN1, CETN2, CETN3, CHD3, CHD4, CHEK2, CHPF, CKAP5, CLASP1, CMSS1, CNGB1, CNTRL, COL6A6, COX4I1, COX6A2, COX6C, COX7A2, CPAP, CPT1B, CPT1C, CRAT, CRMP1, CRNKL1,
CRYAB, CSNK1A1, CSNK1A1L, CSNK1D, CSNK1E, CSNK2A2, CSNK2B, CSRP1, CSTF1, CTAG1B, CTAG2, CTNNBL1, CTSB, CTU2, CXXC1, CYB5R3, DCAF13, DCTN1, DCTN3, DDB1, DDX1, DDX11, DDX17, DDX18, DDX19A,
DDX19B, DDX21, DDX23, DDX24, DDX27, DDX31, DDX39A, DDX39B, DDX3X, DDX46, DDX47, DDX5, DDX51, DDX52, DDX54, DDX55, DDX56, DEDD, DGCR8, DHODH, DHX15, DHX33, DHX37, DHX8, DHX9,
DIMT1, DIS3, DISC1, DLGAP5, DNAAF5, DNAJA1, DNAJA2, DNAJC30, DNASE1, DNMT1, DNTTIP2, DROSHA, DSP, DUSP11, DYNC1H1, DYNC1I2, DYRK1A, E2F4, ECH1, ECI1, EEF1A1, EEF1A2, EEF1G, EEF2, EFTUD2,
EIF2AK2, EIF2S1, EIF2S2, EIF2S3, EIF3L, EIF4A1, EIF4A3, EIF5A, EIF5A2, EIF5B, EIF6, ELAVL1, ELL, ELOA, EMC2, EMD, EMG1, EP400, EPB41, ERCC2, ERGIC1, ERH, ESF1, ESPL1, EWSR1,
EXOSC1, EXOSC10, EXOSC2, EXOSC3, EXOSC4, EXOSC7, EXOSC8, EXOSC9, FAM156A, FAM186B, FAM32A, FAR1, FCF1, FECH, FEN1, FGF18, FKTN, FRG1, FSD1, FTSJ1, FTSJ3, FUS, FUT1, FUT7, FUT9,
FXR1, FXR2, FYTTD1, GALNT3, GAPDH, GAR1, GCAT, GCN1, GCOM1, GDI2, GEMIN4, GET3, GET4, GIMAP5, GLE1, GLG1, GLIS2, GNAS, GNL3, GOLM2, GOT2, GPATCH4, GRSF1, GRWD1, GTF2F1,
GTF2F2, GTF2H2, GTF2I, GTPBP4, H1-10, H1-3, H1-4, H2AB2, H2AC14, H2BC15, H2BC17, HABP4, HAUS1, HAX1, HDAC1, HDAC2, HDLBP, HEATR1, HIF1A, HK2, HLTF, HMGB2, HMGN1, HMMR, HNRNPA0,
HNRNPA1, HNRNPA2B1, HNRNPAB, HNRNPC, HNRNPF, HNRNPH1, HNRNPH3, HNRNPK, HNRNPL, HNRNPLL, HNRNPM, HNRNPR, HP1BP3, HS6ST1, HSD17B12, HSP90AB1, HSPA1A, HSPA2, HSPA8, HSPA9, HSPD1, ID1, IFI27, IFIT1, IL4I1,
ILF2, ILF3, IMP3, IMP4, INCENP, INTS7, IPO5, IQCK, KAT2B, KATNA1, KATNB1, KATNBL1, KCNJ14, KDM2A, KDM3B, KHDRBS1, KIF11, KIF15, KIF20B, KIF2C, KIN, KLHL7, KPNA3, KPNA4, KPNB1,
KRI1, KRT18, KRT8, LARP1, LATS1, LBR, LETM1, LMNA, LMNB1, LOC81691, LTB4R, LTB4R2, LUC7L2, LY6G5B, LYAR, MACROH2A1, MAD1L1, MAEA, MAK16, MANF, MAOB, MAP3K11, MAP4K4, MAPRE2, MARK4,
MBD1, MCM10, MCM2, MCM3, MCM4, MCM5, MCM6, MCM7, MCRS1, MDFIC, MDH2, MDK, MDM2, MDM4, MDN1, MED21, MEX3B, MFN1, MGAT1, MGAT3, MGST1, MKI67, MLKL, MORF4L1, MPHOSPH10,
MRM2, MROH8, MRPL12, MRPL3, MRTO4, MTM1, MTMR6, MTREX, MTX1, MTX2, MYADML, MYB, MYBBP1A, MYH9, MYOF, NAGPA, NARF, NAT10, NCAPD3, NCAPH, NDC1, NDE1, NDEL1, NDUFA11, NDUFA5,
NDUFA6, NDUFB1, NDUFB5, NDUFB7, NDUFV3, NGDN, NHP2, NIN, NIP7, NIPBL, NKRF, NLE1, NOB1, NOL12, NOL4, NOL6, NOL7, NOL8, NOL9, NOLC1, NONO, NOP10, NOP14, NOP2, NOP53,
NOP56, NOP58, NOP9, NOSIP, NPM1, NRAP, NSA2, NSD2, NSMCE1, NSMCE3, NSRP1, NSUN2, NTMT1, NUAK2, NUCLEOLIN, NUDT16L1, NUDT21, NUDT6, NUMA1, NUP153, NUP188, NUP210, NUP35, NUP37, NUP42,
NUP62, NUP85, NUP88, NUP93, NUSAP1, NVL, NXF1, NXF2, OAS2, OASL, OGFOD2, OLA1, OPA1, P2RY11, P3H4, PA2G4, PACS1, PAFAH1B1, PAK1IP1, PARG, PARN, PARP1, PARP3, PCBP1, PCBP2,
PCGF5, PCM1, PCNA, PCNT, PDCD11, PDCD6, PDE3A, PDE4D, PDE4DIP, PDLIM7, PDS5A, PDZD4, PDZRN4, PELO, PELP1, PES1, PHB1, PHF6, PHLDA1, PINX1, PLCD4, PLEC, PLK1, PLK2, PLK3,
PLK4, PLPP7, PLRG1, PMF1, PMF1-BGLAP, PML, PNKD, PNKP, PNMA1, PNMA2, PNMA3, PNMA8A, PNN, PNO1, POLDIP3, POLR1A, POLR1C, POLR1D, POLR1F, POLR2E, POLR2F, POLR2H, POLR2M, POM121L9P, POP1,
POP4, POP5, POP7, PPAN, PPHLN1, PPIB, PPIF, PPIH, PPP1CA, PPP1CB, PPP1CC, PPP4C, PPP4R1, PPP4R2, PPP4R3B, PQBP1, PRDX1, PREX2, PRICKLE1, PRKAR2B, PRKDC, PRKRIP1, PROCR, PRPF19, PRPF3,
PRPF4, PRPF8, PRPH, PSEN1, PSEN2, PSMA7, PSMC3IP, PSME2, PSMF1, PSPC1, PTBP1, PTGER3, PTHLH, PTP4A1, PUM3, PWP1, PWP2, QARS, RAB31, RAB33B, RABGAP1, RACGAP1, RACK1, RAD17, RAD50,
RAD54L2, RAE1, RANBP1, RANBP2, RAPGEF3, RASL10A, RBBP4, RBBP7, RBM15, RBM19, RBM27, RBM28, RBM3, RBM34, RBM39, RBM4, RBMX, RBPJ, RBX1, RCHY1, RCL1, RECQL, REXO4, RFC1, RFC2,
RFC3, RFC5, RGS6, RIF1, RIOX2, RND3, RNF19A, RNF20, RO60, ROCK1, RP1, RPA3, RPF1, RPF2, RPGR, RPL10, RPL11, RPL12, RPL13, RPL14, RPL15, RPL17, RPL18, RPL22, RPL26,
RPL27A, RPL28, RPL3, RPL31, RPL34, RPL36, RPL4, RPL6, RPL7, RPL8, RPL9, RPLP0, RPLP2, RPP14, RPP21, RPP25, RPP38, RPP40, RPS14, RPS18, RPS19BP1, RPS23, RPS24, RPS27, RPS3A,
RPS4X, RPS6, RPSA, RRN3, RRP1, RRP12, RRP15, RRP1B, RRP7A, RRP8, RRP9, RRS1, RSL1D1, RSL24D1, RTRAF, RUSC1, RUVBL1, RUVBL2, S100A13, S100A16, SAC3D1, SACM1L, SAP18, SART3, SBDS,
SCARA3, SDAD1, SDCCAG8, SDHC, SEC13, SENP3, SEPTIN11, SEPTIN2, SEPTIN7, SEPTIN8, SERF2, SERPINH1, SF3A3, SF3B1, SF3B2, SFPQ, SHFL, SHISA5, SIGMAR1, SINHCAF, SKIC2, SKP1, SLC25A16, SLC25A2, SLC25A20,
SLC25A21, SLC25A29, SLC25A3, SLC25A30, SLC25A35, SLC25A38P1, SLC25A4, SLC25A46, SLC25A47, SLC25A53, SLC29A2, SLC9A7, SLTM, SLX9P1, SMARCA4, SMARCA5, SMC1A, SMC3, SMC4, SMC5, SMG6, SMN1, SNRNP200, SNRNP35, SNRNP70,
SNRPC, SNRPD3, SNU13, SNW1, SOX6, SP110, SPAST, SPATC1, SPATS2L, SPCS2, SPCS2P4, SPOUT1, SPRTN, SQOR, SREBF1, SRP14, SRP19, SRP68, SRP72, SRPK1, SRPRA, SRSF1, SRSF5, SRSF6, SRSF9,
SRY, SSRP1, ST3GAL1, ST3GAL2, ST3GAL3, ST3GAL5, ST6GAL1, STAB1, STX6, STXBP1, SUB1, SUMO2, SUN1, SUN2, SUPT16H, SURF6, SYNCRIP, SYNE1, SYNE2, TACC1, TACC2, TACC3, TAF1, TAF15, TAF1A,
TASP1, TBL3, TCEA1, TCERG1, TCOF1, TEN1, TENT4B, TERT, TFIP11, THAP2, THAP6, TIMM13, TIMM17A, TMA16, TMED10, TMEM43, TMPO, TNFRSF17, TNNI1, TNPO1, TOE1, TOMM22, TOMM34, TOMM70, TOP1,
TOP2A, TOP2B, TOP3A, TOPBP1, TOR1A, TP53, TPO, TPR, TPT1, TRAF3, TRIM56, TRIOBP, TRMT1L, TSEN2, TSPO, TSPYL1, TSPYL2, TSR1, TTC8, TTLL5, TUB, TUBB1, TUBB4B, TUBD1, TUBE1,
TUBG1, TUBGCP2, TUBGCP4, TUBGCP5, TUBGCP6, TUFM, TULP1, TYMS, U2AF2, UBE2I, UBN1, UBTF, UCP3, UNG, UPF3B, UQCRFS1, URB1, URB2, USP49, UTP11, UTP15, UTP25, UTP3, UTP4, UTP6,
VCX3A, VDAC1, VDAC2, VRK1, WAPL, WDCP, WDR12, WDR18, WDR3, WDR36, WDR46, WDR5, WDR55, WDR74, WDR89, WRN, XPO1, XRCC1, XRCC5, XRCC6, XRN2, YPEL1, YPEL2, YWHAE, ZBTB7A,
ZC3H13, ZCCHC17, ZCRB1, ZDHHC3, ZFR, ZMAT2, ZMAT3, ZMYM2, ZNF106, ZNF207, ZNF274, ZNF326, ZNF346, ZNF43, ZNF506, ZNF622, ZNF706, ZPR1
